Organism: Mus musculus
Source: Alliance of Genome Resources disease annotations
Evidence codes: IEA electronic annotation

Associated genes (1):
- Hdac2 (histone deacetylase 2): implicated via orthology, IEA based on Hdac2 (Rno)

Disease: Peyronie's disease
A condition characterized by hardening of the PENIS due to the formation of fibrous plaques on the dorsolateral aspect of the PENIS, usually involving the membrane (tunica albuginea) surrounding the erectile tissue (corpus cavernosum penis). This may eventually cause a painful deformity of the shaft or constriction of the urethra, or both.
Identifier: DOID:8616
Synonyms: fibrous cavernitides; fibrous cavernitis; induratio penis plastica; Penile Fibromatosis; penile induration; Peyronie's fibromatosis
Parent terms: is a penile disease; is a connective tissue disease
